Disease: Buruli ulcer disease
Species: Homo sapiens
Database: Alliance of Genome Resources disease annotations
Description: A primary bacterial infectious disease that results in infection located in skin or located in subcutaneous tissue, has material basis in Mycobacterium ulcerans, which could be transmitted by insects. The bacterium produces a toxin, named mycolactone, which causes subcutaneous fat necrosis and inhibits an immune response. The infection has symptom nodule, which is a painless, mobile swelling in the skin.
Identifier: DOID:0050456
Synonyms: Bairnsdale ulcer; Buruli ulcer; Buruli ulcer diseases; BURULI ULCER, SUSCEPTIBILITY TO; Daintree ulcer; Mossman ulcer
Parent terms: is a primary bacterial infectious disease; is a chronic ulcer of skin; is a Nontuberculous Mycobacterium Infections
Evidence codes: IAGP association of genotype and phenotype

Associated genes (1):
- SLC11A1 (solute carrier family 11 member 1): implicated, IAGP
